Hypometric horizontal saccades
Homo sapiens, Human Phenotype Ontology gene annotations

Saccadic undershoot of horizontal saccadic eye movements, i.e., a horizontal saccadic eye movement that has less than the magnitude that would be required to gain fixation of the object.

Identifier: HP:0007975
Parent terms: is a Hypometric saccades

Genes with this phenotype in their diseases (1):
- GBA1 (glucosylceramidase beta 1): Gaucher disease-ophthalmoplegia-cardiovascular calcification syndrome (OMIM:231005)
